Organism: Homo sapiens
Source: miEAA, NPInter mature

microRNAs (3):
hsa-miR-339-5p hsa-miR-485-3p hsa-miR-708-3p

microRNA set: RP11-620J15.2
